GO term: in utero embryonic development
Species: Sus scrofa
Database: Gene Ontology annotations
Description: The process whose specific outcome is the progression of the embryo in the uterus over time, from formation of the zygote in the oviduct, to birth. An example of this process is found in Mus musculus.
Identifier: GO:0001701
Parent terms: is a chordate embryonic development
Child terms with annotated genes: blastocyst development (11); embryonic placenta development (13)
Aspect: biological process
Evidence codes: IEA electronic annotation; ISS sequence or structural similarity

Genes annotated directly (2):
- IGF2 (insulin like growth factor 2): involved in, ISS
- SOX10 (SRY-box transcription factor 10): involved in, ISS

Genes annotated directly: involved in, IEA (13):
- ADAM10 (ADAM metallopeptidase domain 10)
- ATF2 (activating transcription factor 2)
- CHD7 (chromodomain helicase DNA binding protein 7)
- CHRD (chordin)
- FOXF1 (forkhead box F1)
- HDAC3 (histone deacetylase 3)
- HINFP (histone H4 transcription factor)
- IFITM5 (interferon induced transmembrane protein 5)
- PTPRR (protein tyrosine phosphatase receptor type R)
- SRF (serum response factor)
- TAF10 (TATA-box binding protein associated factor 10)
- VPS54 (VPS54 subunit of GARP complex)
- ZNF404 (zinc finger protein 404)

Further genes annotated to more specific terms (22):
FURIN, GCM1, RLN2, HORMAD1, CNOT3, ZP3, POU5F1, ZPR1, TFAP2C, CNOT1, E2F7, HAND1, GGNBP2, TFEB, HEY2, HES1, TMED2, BMP7, HOPX, PKD1, PLK4, E2F8
